GO term: cellular response to light stimulus
Species: Danio rerio
Database: Gene Ontology annotations
Description: Any process that results in a change in state or activity of a cell (in terms of movement, secretion, enzyme production, gene expression, etc.) as a result of a light stimulus, electromagnetic radiation of wavelengths classified as infrared, visible or ultraviolet light.
Identifier: GO:0071482
Parent terms: is a response to light stimulus; is a cellular response to radiation
Child terms with annotated genes: G protein-coupled opsin signaling pathway (2); cellular response to UV (8); cellular response to blue light (1); cellular response to red or far red light (1)
Aspect: biological process
Evidence codes: IBA biological aspect of ancestor; IMP mutant phenotype

Genes annotated directly (3):
- ift88 (intraflagellar transport 88 homolog): acts upstream of or within, IMP PMID:22485131
- tefa (TEF transcription factor, PAR bZIP family member a): acts upstream of or within, IMP PMID:20830285; IMP PMID:21390203
- tefb (TEF transcription factor, PAR bZIP family member b): acts upstream of or within, IMP PMID:21390203

Genes annotated directly: involved in, IBA (11):
- opn1lw2 (opsin 1 (cone pigments), long-wave-sensitive, 2)
- opn1mw1 (opsin 1 (cone pigments), medium-wave-sensitive, 1)
- opn1mw4 (opsin 1 (cone pigments), medium-wave-sensitive, 4)
- opn4.1 (opsin 4.1)
- tmtopsb (teleost multiple tissue opsin b)
- opn1mw3 (opsin 1 (cone pigments), medium-wave-sensitive, 3)
- opn1mw2 (opsin 1 (cone pigments), medium-wave-sensitive, 2)
- opn1lw1 (opsin 1 (cone pigments), long-wave-sensitive, 1)
- rho (rhodopsin)
- opn4a (opsin 4a (melanopsin))
- opn1sw2 (opsin 1 (cone pigments), short-wave-sensitive 2)

Further genes annotated to more specific terms (8):
aurkb, cops9, cul4a, ddb2, mapk14a, mapk14b, mettl3, pold3
